Relations of Homo sapiens TOLLIP in MSigDB transcription factor motif sets, through Pathway Commons

TOLLIP has its expression controlled by NRF1; REPIN1; SREBF1.